Erythroid Hypoplasia
Homo sapiens, Harmonizome dataset DisGeNET Gene-Disease Associations

Decreased count of erythroid precursor cells, that is, erythroid lineage cells in the bone marrow. (Human Phenotype Ontology, HP_0012133)

Link: https://www.disgenet.org/browser/0/1/0/C0542035
Set type: disease
Association: gene-disease associations curated from genetic association studies
Measurement: genetic association by data aggregation from genome-wide association and other genetic association studies

Genes (14):
- RPL35A (ribosomal protein L35a)
- RPS17 (ribosomal protein S17)
- MDM2 (MDM2 proto-oncogene)
- DIPK1A (divergent protein kinase domain 1A)
- G6PC3 (glucose-6-phosphatase catalytic subunit 3)
- RPS14 (ribosomal protein S14)
- RPS19 (ribosomal protein S19)
- CNBP (CCHC-type zinc finger nucleic acid binding protein)
- RPS15A (ribosomal protein S15a)
- MTUS1 (microtubule associated scaffold protein 1)
- RPL5 (ribosomal protein L5)
- TET2 (tet methylcytosine dioxygenase 2)
- FANCB (FA complementation group B)
- TP53 (tumor protein p53)
